# anterior cardinal vein

Organism: Mus musculus
Source: Alliance of Genome Resources curated wild-type expression
Aspect: anatomical structure

Genes expressed here (25):
- Prox1 (prospero homeobox 1): (TS15, immunohistochemistry) PMID:22252499; (TS19, knock-in reporter) PMID:10499794; 5 more
- Ephb4 (Eph receptor B4): (TS16, knock-in reporter) PMID:10518221; (TS17, knock-in reporter) PMID:10518221; 3 more
- Notch4 (notch 4): (TS15, RNA in situ) PMID:9189758
- Notch1 (notch 1): (TS13, RNA in situ) PMID:25830332
- Cd34 (CD34 antigen): (TS14, RNA in situ) PMID:9310481
- Pecam1 (platelet/endothelial cell adhesion molecule 1): (TS15, immunohistochemistry) PMID:18200044; (TS15, immunohistochemistry) PMID:17685488
- Dll1 (delta like canonical Notch ligand 1): (TS15, RNA in situ) PMID:17685488
- Tagln2 (transgelin 2): (TS15, RNA in situ) PMID:12049783
- Angpt2 (angiopoietin 2): (TS19, immunohistochemistry) PMID:18836739
- Foxo1 (forkhead box O1): (TS14, knock-in reporter) PMID:21397048
- Aplnr (apelin receptor): (TS12, RNA in situ) PMID:10473142; (TS15, immunohistochemistry) PMID:18200044; 1 more
- Ccbe1 (collagen and calcium binding EGF domains 1): (TS15, RNA in situ) PMID:22252499; (TS15, immunohistochemistry) PMID:22252499
- Lyve1 (lymphatic vessel endothelial hyaluronan receptor 1): (TS19, immunohistochemistry) PMID:18816838
- Nrarp (Notch-regulated ankyrin repeat protein): (TS17, RNA in situ) PMID:11783997
- Kdr (kinase insert domain protein receptor): (TS12, RNA in situ) PMID:10473142; (TS14, RNA in situ) PMID:15466159
- Gata2 (GATA binding protein 2): (TS19, knock-in reporter) PMID:17395646
- Cited4 (Cbp/p300-interacting transactivator, with Glu/Asp-rich carboxy-terminal domain, 4): (TS15, RNA in situ) PMID:12504852
- Mycn (Mycn proto-oncogene, bHLH transcription factor): (TS19, knock-in reporter) PMID:24397388
- Ptprb (protein tyrosine phosphatase receptor type B): (TS17, knock-in reporter) PMID:17360632
- Tgfb1 (transforming growth factor, beta 1): (TS15, RNA in situ) PMID:1696875
- Flt4 (FMS-like tyrosine kinase 4): (TS19, RNA in situ) PMID:7724599
- Tbx18 (T-box18): (TS15, RNA in situ) PMID:22252499
- Vwf (Von Willebrand factor): (TS16, immunohistochemistry) PMID:1936575
- Emcn (endomucin): (TS17, immunohistochemistry) PMID:28536097
- Ets1 (Ets proto-oncogene 1, transcription factor): (TS18, RNA in situ) PMID:8179996

Identifier: EMAPA:16241
Parent terms: part of cardinal vein
